# brugada syndrome

Organism: Homo sapiens
Source: Harmonizome dataset DISEASES Curated Gene-Disease Association Evidence Scores
Set type: disease
Association: gene-disease associations by integrating evidence from manual literature curation
Measurement: association by literature curation

A heart conduction disease that is characterized by abnormal electrocardiogram (ECG) findings and an increased risk of sudden cardiac death. (Human Disease Ontology, DOID_0050451)

Genes (9):
- SCN3B (sodium voltage-gated channel beta subunit 3)
- KCNE3 (potassium voltage-gated channel subfamily E regulatory subunit 3)
- SCN2B (sodium voltage-gated channel beta subunit 2)
- HCN4 (hyperpolarization activated cyclic nucleotide gated potassium channel 4)
- CACNB2 (calcium voltage-gated channel auxiliary subunit beta 2)
- SCN1B (sodium voltage-gated channel beta subunit 1)
- SCN5A (sodium voltage-gated channel alpha subunit 5)
- CACNA1C (calcium voltage-gated channel subunit alpha1 C)
- GPD1L (glycerol-3-phosphate dehydrogenase 1 like)
